Organism: Escherichia coli K-12
Source: Gene Ontology annotations
Aspect: biological process
Evidence codes: IGI genetic interaction; IMP mutant phenotype

Genes annotated directly (4):
- seqA (negative modulator of initiation of replication): acts upstream of or within, IGI with parE PMID:23990792
- mukB (chromosome partitioning protein MukB): acts upstream of or within, IMP PMID:14517265
- parC (DNA topoisomerase IV subunit A): acts upstream of or within, IMP PMID:18765793
- parE (DNA topoisomerase IV subunit B): acts upstream of or within, IMP PMID:18765793

GO term: sister chromatid cohesion
The cell cycle process in which the sister chromatids of a replicated chromosome become tethered to each other.
Identifier: GO:0007062
Synonyms: cohesion-mediated DNA tethering
Parent terms: is a cell cycle process; is a chromosome organization
